chemical compound excretion: increased (glycerol)
Saccharomyces cerevisiae S288C, Saccharomyces Genome Database phenotype annotations

Parent terms: is a chemical compound excretion: increased

Genes whose perturbation gives this phenotype (1):
- GPD1 (glycerol-3-phosphate dehydrogenase (NAD(+)) GPD1): overexpression, classical genetics PMID:32371236
